# B cell homeostasis (GO:0001782)

Organism: Homo sapiens
Source: miEAA, GO Annotations indirect mature

microRNAs (197):
hsa-let-7a-5p, hsa-let-7b-5p, hsa-let-7c-5p, hsa-let-7d-5p, hsa-let-7e-5p, hsa-let-7f-5p, hsa-let-7g-5p, hsa-let-7i-5p, hsa-miR-103a-3p, hsa-miR-107, hsa-miR-10b-3p, hsa-miR-122-5p, hsa-miR-1273h-5p, hsa-miR-1304-3p, hsa-miR-132-3p, hsa-miR-135b-5p, hsa-miR-140-3p, hsa-miR-142-3p, hsa-miR-143-5p, hsa-miR-149-3p, hsa-miR-15a-5p, hsa-miR-15b-5p, hsa-miR-16-5p, hsa-miR-181a-2-3p, hsa-miR-1827,
hsa-miR-187-5p, hsa-miR-188-5p, hsa-miR-195-5p, hsa-miR-205-5p, hsa-miR-21-5p, hsa-miR-2116-5p, hsa-miR-214-3p, hsa-miR-218-5p, hsa-miR-22-5p, hsa-miR-221-3p, hsa-miR-222-3p, hsa-miR-223-3p, hsa-miR-23a-3p, hsa-miR-24-3p, hsa-miR-26b-5p, hsa-miR-30b-3p, hsa-miR-30c-1-3p, hsa-miR-30c-2-3p, hsa-miR-3116, hsa-miR-3120-5p, hsa-miR-3122, hsa-miR-3135b, hsa-miR-3148, hsa-miR-32-3p, hsa-miR-335-5p,
hsa-miR-33a-3p, hsa-miR-3609, hsa-miR-3613-3p, hsa-miR-3652, hsa-miR-3664-5p, hsa-miR-3689a-3p, hsa-miR-3689b-3p, hsa-miR-3689c, hsa-miR-3689d, hsa-miR-3692-3p, hsa-miR-371a-5p, hsa-miR-371b-5p, hsa-miR-372-5p, hsa-miR-373-5p, hsa-miR-375-3p, hsa-miR-377-5p, hsa-miR-378j, hsa-miR-3913-5p, hsa-miR-3929, hsa-miR-411-5p, hsa-miR-424-5p, hsa-miR-4273, hsa-miR-4278, hsa-miR-4284, hsa-miR-4293,
hsa-miR-4308, hsa-miR-4330, hsa-miR-4426, hsa-miR-4430, hsa-miR-4445-5p, hsa-miR-4458, hsa-miR-4463, hsa-miR-4468, hsa-miR-4478, hsa-miR-4494, hsa-miR-4500, hsa-miR-450a-1-3p, hsa-miR-4534, hsa-miR-455-3p, hsa-miR-4639-3p, hsa-miR-4643, hsa-miR-4647, hsa-miR-4649-3p, hsa-miR-466, hsa-miR-4662b, hsa-miR-4668-5p, hsa-miR-4677-5p, hsa-miR-4690-3p, hsa-miR-4695-3p, hsa-miR-4716-3p,
hsa-miR-4722-5p, hsa-miR-4728-5p, hsa-miR-4731-3p, hsa-miR-4768-3p, hsa-miR-4772-3p, hsa-miR-4780, hsa-miR-4786-5p, hsa-miR-4789-3p, hsa-miR-4801, hsa-miR-4802-5p, hsa-miR-484, hsa-miR-485-5p, hsa-miR-497-5p, hsa-miR-499a-3p, hsa-miR-504-3p, hsa-miR-548ac, hsa-miR-548ae-3p, hsa-miR-548ah-3p, hsa-miR-548ah-5p, hsa-miR-548aj-3p, hsa-miR-548am-3p, hsa-miR-548aq-3p, hsa-miR-548az-5p, hsa-miR-548bb-3p, hsa-miR-548c-3p,
hsa-miR-548d-3p, hsa-miR-548h-3p, hsa-miR-548j-3p, hsa-miR-548n, hsa-miR-548t-5p, hsa-miR-548v, hsa-miR-548x-3p, hsa-miR-548z, hsa-miR-564, hsa-miR-5685, hsa-miR-5690, hsa-miR-5693, hsa-miR-5698, hsa-miR-577, hsa-miR-6086, hsa-miR-615-3p, hsa-miR-616-5p, hsa-miR-623, hsa-miR-625-5p, hsa-miR-628-5p, hsa-miR-6499-3p, hsa-miR-6509-3p, hsa-miR-6513-5p, hsa-miR-6516-5p, hsa-miR-652-3p,
hsa-miR-661, hsa-miR-665, hsa-miR-6732-5p, hsa-miR-6739-3p, hsa-miR-6742-3p, hsa-miR-6771-3p, hsa-miR-6779-3p, hsa-miR-6779-5p, hsa-miR-6780a-5p, hsa-miR-6780b-3p, hsa-miR-6785-5p, hsa-miR-6787-3p, hsa-miR-6788-5p, hsa-miR-6789-3p, hsa-miR-6794-3p, hsa-miR-6794-5p, hsa-miR-6799-5p, hsa-miR-6805-5p, hsa-miR-6807-5p, hsa-miR-6808-5p, hsa-miR-6838-5p, hsa-miR-6839-5p, hsa-miR-6849-3p, hsa-miR-6851-5p, hsa-miR-6866-3p,
hsa-miR-6875-3p, hsa-miR-6883-5p, hsa-miR-6884-5p, hsa-miR-6888-3p, hsa-miR-6890-3p, hsa-miR-6893-5p, hsa-miR-7106-5p, hsa-miR-7156-5p, hsa-miR-7160-5p, hsa-miR-7844-5p, hsa-miR-7977, hsa-miR-8057, hsa-miR-8082, hsa-miR-877-3p, hsa-miR-887-5p, hsa-miR-890, hsa-miR-891a-3p, hsa-miR-92a-3p, hsa-miR-92b-3p, hsa-miR-940, hsa-miR-98-5p, hsa-miR-99a-5p
